Gene list: detection of chemical stimulus involved in sensory perception of smell (GO:0050911)
Species: Drosophila melanogaster
Database: FlyEnrichr library GO Biological Process 2018
Set type: genes annotated to a Gene Ontology biological process

Genes (72):
acj6 Amt ATP8B Ir25a Ir75a Ir76a Ir76b Ir84a Ir8a Ir92a Or10a Or13a Or19a Or19b Or1a Or22a Or22b Or22c Or23a Or24a Or2a Or30a Or33a Or33b Or33c
Or35a Or42a Or42b Or43a Or43b Or45a Or45b Or46a Or47a Or47b Or49a Or49b Or56a Or59a Or59b Or59c Or63a Or65a Or65b Or65c Or67a Or67b Or67c Or67d Or69a
Or71a Or74a Or7a Or82a Or83a Or83c Or85a Or85b Or85c Or85d Or85e Or85f Or88a Or92a Or94a Or94b Or98a Or98b Or9a Orco Snmp1 TkR99D
